Curated gene-disease associations, Comparative Toxicogenomics Database
Organism: Homo sapiens

Epilepsy, Nocturnal Frontal Lobe, Type 4: CHRNA2 (PMID 19383498)
Epilepsy, Partial, with Variable Foci: DEPDC5 (PMID 23542697, 23542701); NPRL2 (OMIM 617116); NPRL3 (OMIM 617118)
Epilepsy, Rolandic: GRIN2A (PMID 23933819)
Epilepsy, X-Linked, with Variable Learning Disabilities and Behavior Disorders: SYN1 (OMIM 300491)
Epilepsy, rolandic with paroxysmal exercise-induced dystonia and writer's cramp: TBC1D24 (OMIM 608105)
Epileptic Encephalopathy, Early Infantile, 3: SLC25A22 (OMIM 609304)
Epileptic Encephalopathy, Early Infantile, 4: STXBP1 (OMIM 612164)
Epiphyseal Dysplasia, Multiple, with Myopia and Conductive Deafness: COL2A1 (OMIM 132450)
Epiphyseal dysplasia, multiple, 1: COMP (PMID 7670472, 9887340)
Epiphyseal dysplasia, multiple, 2: COL9A2 (OMIM 600204)
Epiphyseal dysplasia, multiple, 3: COL9A3 (OMIM 600969)
Epiphyseal dysplasia, multiple, 4: SLC26A2 (OMIM 226900)
Epiphyseal dysplasia, multiple, 5: MATN3 (OMIM 607078)
Episodic Ataxia, Type 1: KCNA1 (OMIM 160120)
Episodic Ataxia, Type 2: CACNA1A (PMID 11985388)
Episodic Ataxia, Type 5: CACNB4 (OMIM 613855)
Episodic Ataxia, Type 6: SLC1A3 (OMIM 612656)
Epithelial Recurrent Erosion Dystrophy: COL17A1 (OMIM 122400)
Erythema Multiforme: MASP2 (PMID 12904520)
Erythrocyte Amp Deaminase Deficiency: AMPD3 (OMIM 612874)
Erythrocyte Lactate Transporter Defect: SLC16A1 (OMIM 245340)
Erythrocytosis, Familial, 2: VHL (OMIM 263400)
Erythrocytosis, Familial, 3: EGLN1 (OMIM 609820)
Erythrocytosis, Familial, 4: EPAS1 (OMIM 611783)
Erythrokeratodermia Variabilis: GJB3 (PMID 9843209)
Erythrokeratodermia Variabilis 3: AP1S1 (PMID 23423674)
Erythromelalgia: SCN9A (PMID 17145499, 19549232, 19557861)
Escherichia coli Infections: ABCB1 (PMID 24498193); CYP3A37 (PMID 24498193)
Esophageal Achalasia: HLA-DQA1 (PMID 24997987); HLA-DQB1 (PMID 24997987)
Esophageal Diseases: TRPV1 (PMID 19566590)
Esophageal Stenosis: SOD2 (PMID 11121210)
Esophageal and Gastric Varices: SST (PMID 1385068)
Esophagitis: PGA5 (PMID 12928072); TRPV1 (PMID 16091555); SOD2 (PMID 11121210)
Esophagitis, Peptic: CXCL8 (PMID 18193101)
Essential Tremor: GABRA1 (PMID 15765150); GSTP1 (PMID 18215156); LINGO1 (PMID 19182806)
Ethylmalonic encephalopathy: ETHE1 (OMIM 602473)
Eunuchoidism, familial hypogonadotropic: GNRH1 (OMIM 614841)
Exfoliative Ichthyosis, Autosomal Recessive, Ichthyosis Bullosa of Siemens-like: CSTA (OMIM 607936)
Exocrine Pancreatic Insufficiency: CELA3B (PMID 14687815); MTOR (PMID 29384525)
Exocrine Pancreatic Insufficiency, Dyserythropoietic Anemia, and Calvarial Hyperostosis: COX4I2 (OMIM 612714)
